Organism: Mus musculus
Source: Alliance of Genome Resources disease annotations
Evidence codes: IEA electronic annotation

Associated genes (1):
- Tsr2 (TSR2 20S rRNA accumulation): implicated via orthology, IEA based on TSR2 (Hsa)

Disease: Diamond-Blackfan anemia 14 with mandibulofacial dysostosis
A Diamond-Blackfan anemia characterized by Diamond-Blackfan anemia, bilateral microtia, and cleft palate that has material basis in hemizygous mutation in the TSR2 gene on chromosome Xp11.22.
Identifier: DOID:0111897
Synonyms: DBA14; TSR2-RELATED CONDITION
Parent terms: is a X-linked recessive disease; is a Diamond-Blackfan anemia; is a Mandibulofacial Dysostosis
